Organism: Homo sapiens
Source: GenCC gene-disease validity submissions

Genes (1):
- YIPF5 (Yip1 domain family member 5): strong (autosomal recessive, Labcorp Genetics (formerly Invitae)) PMID:33164986; strong (autosomal recessive, PanelApp Australia) PMID:33164986

Disease: microcephaly, epilepsy, and diabetes syndrome 2
Identifier: MONDO:0025690
